Organism: Homo sapiens
Source: miEAA, miRPathDB GO Biological process mature

microRNAs (12):
hsa-miR-126-3p, hsa-miR-30c-5p, hsa-miR-106b-5p, hsa-miR-3610, hsa-miR-34a-5p, hsa-miR-376c-3p, hsa-miR-1-3p, hsa-miR-1249-3p, hsa-miR-203a-3p, hsa-miR-6716-3p, hsa-miR-124-3p, hsa-miR-93-5p

microRNA set: endocytosis
